animal gross anatomical part developmental process
Rattus norvegicus, Gene Ontology annotations

A developmental process whose specific outcome is the progression of a gross anatomical part of an animal over time from an initial condition to a later condition.

Identifier: GO:0160108
Parent terms: is a anatomical structure development
Child terms with annotated genes: skeletal system development (550); ovarian follicle development (88); blood vessel development (539); urogenital system development (72); blastocyst development (148); maternal placenta development (54); hair follicle development (98); vasculature development (585); lymph vessel development (28); lens development in camera-type eye (87); immune system development (200); trabecular meshwork development (3); endocardium development (12); heart valve development (88); cardiac chamber development (208); cardiac septum development (134); brainstem development (8); neural retina development (97); ectoderm development (20); nervous system development (2353); central nervous system development (1172); ventral midline development (5); peripheral nervous system development (86); endoderm development (81); posterior midgut development (1); mesoderm development (112); digestive tract mesoderm development (1); epidermis development (330); embryo development ending in birth or egg hatching (903); spinal cord development (147); dorsal spinal cord development (22); ventral spinal cord development (61); diencephalon development (107); telencephalon development (422); epithalamus development (3); subthalamus development (2); ammon gyrus development (1); dentate gyrus development (33); pallium development (308); subpallium development (31); rhombomere development (9); pons development (17); cerebellum development (164); medulla oblongata development (5); ventricular system development (36); fourth ventricle development (2); lateral ventricle development (14); nerve development (125); third ventricle development (4); cerebellar molecular layer development (3); cerebellar Purkinje cell layer development (39); cerebellar granular layer development (19); cerebellar cortex development (72); medullary reticular formation development (1); striatum development (24); limbic system development (187); amygdala development (9); cingulate gyrus development (1); hippocampus development (146); mammillary body development (2)
Aspect: biological process
Further genes annotated only to more specific terms: 4920
Evidence codes: IEA electronic annotation

Genes annotated directly: involved in, IEA (100):
Actl6a, Acvr1, Adgrb3, Afdn, Angpt4, Apaf1, Atoh1, Atoh7, Bmper, Bsg, Ccn2, Ccn3, Ccno, Cd44, Cdc42, Chrd, Clec3a, Clmp, Cnmd, Col14a1, Col18a1, Col19a1, Col6a1, Cul3, Dct,
Ddr1, Dhh, Dlx6, Dmbt1, Egr3, Fbxw7, Foxc1, Frzb, Fzd5, Gdf1, Gdf5, Gdf7, Gja10, Gja4, Gja5, Gja6, Gjb1, Gjb2, Gjb3, Gjb4, Gjb5, Gjb6, Hand2, Hinfp, Hoxb3,
Ifrd1, Igfbp7, Igsf3, Inha, Itga3, Itga4, Itgb1, Itgb8, Jak2, Jam3, Jarid2, Kif26a, Kif26b, Klhl12, Lama2, Lamc1, Lepr, Lhx1, Lhx2, Lhx5, Lhx9, Lmo4, Lrp13, Mef2c, Mest,
Mia3, Mmp14, Mosmo, Neurl1, Neurog1, Neurog2, Neurog3, Notch4, Pcdh12, Phf10, Pomk, Prmt1, Prmt1l1, Pspn, Rab23, Rasa1, Ripk4, Sall2, Sox2, Tdp2, Tnn, Vax2, Vcan, Wnt8a, Zbtb7b
